Disease: vitiligo
Species: Danio rerio
Database: Alliance of Genome Resources disease annotations
Description: An autoimmune disease that causes depigmentation of patches of skin resulting from loss of function or death of melanoctyes.
Identifier: DOID:12306
Synonyms: SLEV1; vitiligo-related systemic lupus erythematosus; VTLG
Parent terms: is a autoimmune disease of skin and connective tissue; is a Hypopigmentation
Child terms with annotated genes: hereditary spastic paraplegia 23 (1)
Evidence codes: IEA electronic annotation; TAS traceable author statement

Associated genes (48):
- tlr4ba (toll-like receptor 4b, duplicate a): implicated via orthology, IEA based on TLR4 (Hsa)
- mhc2dgb (major histocompatibility complex class II DGB gene): implicated via orthology, IEA based on HLA-DQB1 (Hsa), HLA-DRB1 (Hsa)
- mbl2 (mannose binding lectin 2): implicated via orthology, IEA based on MBL2 (Hsa)
- comtb (catechol-O-methyltransferase b): implicated via orthology, IEA based on COMT (Hsa)
- zgc:123107 (zgc:123107): implicated via orthology, IEA based on HLA-DQA1 (Hsa)
- hbl2 (hexose-binding lectin 2): implicated via orthology, IEA based on MBL2 (Hsa)
- hsp70.3 (heat shock cognate 70-kd protein, tandem duplicate 3): implicated via orthology, IEA based on HSPA1A (Hsa)
- il4 (interleukin 4): marker via orthology, IEA based on IL4 (Hsa)
- mhc2dga (major histocompatibility complex class II DGA gene): implicated via orthology, IEA based on HLA-DQA1 (Hsa)
- si:busm1-194e12.8 (si:busm1-194e12.8): implicated via orthology, IEA based on HLA-DQA1 (Hsa)
- esr1 (estrogen receptor 1): implicated via orthology, IEA based on ESR1 (Hsa)
- nlrp1 (NLR family pyrin domain containing 1): implicated via orthology, IEA based on NLRP1 (Hsa)
- hsp70.1 (heat shock cognate 70-kd protein, tandem duplicate 1): implicated via orthology, IEA based on HSPA1A (Hsa)
- hgfb (hepatocyte growth factor b): implicated via orthology, IEA based on HGF (Hsa)
- mhc2d8.45b1 (major histocompatibility complex class II d8.45b1): implicated via orthology, IEA based on HLA-DQB1 (Hsa), HLA-DRB1 (Hsa)
- ncstn (nicastrin): implicated, TAS (hi1384Tg) PMID:31437444
- vdrb (vitamin D receptor b): implicated via orthology, IEA based on VDR (Hsa)
- sod2 (superoxide dismutase 2, mitochondrial): implicated via orthology, IEA based on SOD2 (Hsa)
- comta (catechol-O-methyltransferase a): implicated via orthology, IEA based on COMT (Hsa)
- tgfb1b (transforming growth factor, beta 1b): marker via orthology, IEA based on TGFB1 (Hsa)
- hbl4 (hexose-binding lectin 4): implicated via orthology, IEA based on MBL2 (Hsa)
- mhc2daa (major histocompatibility complex class II DAA gene): implicated via orthology, IEA based on HLA-DQA1 (Hsa)
- nlrb5 (NOD-like receptor family B, member 5): implicated via orthology, IEA based on NLRP1 (Hsa)
- tyr (tyrosinase): implicated via orthology, IEA based on TYR (Hsa)
- cat (catalase): implicated via orthology, IEA based on CAT (Hsa) | marker via orthology, IEA based on CAT (Hsa)
- cd28 (CD28 molecule): implicated via orthology, IEA based on CTLA4 (Hsa)
- ifng1r (interferon gamma related): implicated via orthology, IEA based on IFNG (Hsa)
- hspa1b (heat shock protein family A (Hsp70) member 1B): implicated via orthology, IEA based on HSPA1A (Hsa)
- psmb9b (proteasome 20S subunit beta 9b): implicated via orthology, IEA based on PSMB9 (Hsa)
- psmb9a (proteasome 20S subunit beta 9a): implicated via orthology, IEA based on PSMB9 (Hsa)
- vdra (vitamin D receptor a): implicated via orthology, IEA based on VDR (Hsa)
- mhc2dab (major histocompatibility complex class II DAB gene): implicated via orthology, IEA based on HLA-DQB1 (Hsa), HLA-DRB1 (Hsa)
- tnfb (tumor necrosis factor b (TNF superfamily, member 2)): marker via orthology, IEA based on TNF (Hsa)
- il17a/f3 (interleukin 17a/f3): marker via orthology, IEA based on IL17A (Hsa)
- il17a/f1 (interleukin 17a/f1): marker via orthology, IEA based on IL17A (Hsa)
- il13 (interleukin 13): marker via orthology, IEA based on IL13 (Hsa)
- hsp70l (heat shock cognate 70-kd protein, like): implicated via orthology, IEA based on HSPA1A (Hsa)
- foxd3 (forkhead box D3): implicated via orthology, IEA based on FOXD3 (Hsa)
- mhc2dbb (major histocompatibility complex class II DBB gene): implicated via orthology, IEA based on HLA-DQB1 (Hsa), HLA-DRB1 (Hsa)
- c4b (complement C4B (Chido/Rodgers blood group)): implicated via orthology, IEA based on C4A (Hsa)
- hgfa (hepatocyte growth factor a): implicated via orthology, IEA based on HGF (Hsa)
- hbl1 (hexose-binding lectin 1): implicated via orthology, IEA based on MBL2 (Hsa)
- tlr2 (toll-like receptor 2): implicated via orthology, IEA based on TLR2 (Hsa)
- ifng1 (interferon gamma 1): implicated via orthology, IEA based on IFNG (Hsa)
- tnfa (tumor necrosis factor a (TNF superfamily, member 2)): marker via orthology, IEA based on TNF (Hsa)
- ptpn22 (protein tyrosine phosphatase non-receptor type 22): implicated via orthology, IEA based on PTPN22 (Hsa)
- mhc2dcb (major histocompatibility complex class II DCB gene): implicated via orthology, IEA based on HLA-DQB1 (Hsa), HLA-DRB1 (Hsa)
- tgfb1a (transforming growth factor, beta 1a): marker via orthology, IEA based on TGFB1 (Hsa)

Further genes annotated to more specific terms (1):
- dstyk (dual serine/threonine and tyrosine protein kinase)
